Osiris (OSI)
Drosophila melanogaster, FlyBase gene groups

Identifier: FBgg0000612

Members (23):
- Osi22 (Osiris 22)
- Osi4 (Osiris 4)
- Osi11 (Osiris 11)
- Osi7 (Osiris 7)
- Osi2 (Osiris 2)
- Osi6 (Osiris 6)
- Osi3 (Osiris 3)
- Osi16 (Osiris 16)
- Osi14 (Osiris 14)
- Osi15 (Osiris 15)
- Osi21 (Osiris 21)
- Osi24 (Osiris 24)
- Osi8 (Osiris 8)
- Osi9 (Osiris 9)
- Osi1 (Osiris 1)
- Osi12 (Osiris 12)
- Osi20 (Osiris 20)
- Osi23 (Osiris 23)
- Osi18 (Osiris 18)
- Osi19 (Osiris 19)
- Osi5 (Osiris 5)
- Osi13 (Osiris 13)
- Osi17 (Osiris 17)
